DXO (Homo sapiens): relations recorded in curated interaction databases

DXO interacts with APEX1 (BioGRID) [PMID 28986522]; ARMC5 (IntAct/BioGRID) [PMID 26186194, 28514442, 33961781]; CCNO (HPRD) [PMID 15231747]; CFL1 (IntAct/BioGRID) [PMID 30021884]; DDX39A (BioGRID) [PMID 32393512]; EXOSC10 (BIND/IntAct/BioGRID/HPRD) [PMID 15231747]; EXOSC4 (BIND/IntAct/BioGRID/HPRD) [PMID 15231747]; EXOSC7 (BIND/IntAct/BioGRID/HPRD) [PMID 15231747]; F2 (BIND) [PMID 8136362]; FLOT2 (BIND/IntAct/HPRD) [PMID 14667819]; IGHA2 (IntAct) [PMID 28514442]; MYZAP (BioGRID) [PMID 28514442, 33961781]; NPLOC4 (BioGRID) [PMID 31164795]; POLR2M (IntAct/BioGRID) [PMID 28514442, 33961781]; PPIA (BioGRID) [PMID 26186194]; PPIB (BioGRID) [PMID 26186194, 28514442]; PRMT6 (IntAct/BioGRID) [PMID 23455924]; RECQL5 (IntAct/BioGRID) [PMID 26186194, 28514442, 33961781]; RPAP2 (IntAct/BioGRID) [PMID 26186194, 28514442, 33961781]; RPRD1A (BioGRID) [PMID 26344197]; SELENBP1 (BioGRID) [PMID 33961781]; UPF1 (BIND/IntAct/BioGRID/HPRD) [PMID 15231747]; XRN1 (BIND/BioGRID/HPRD) [PMID 15231747]; XRN2 (BIND/IntAct/BioGRID) [PMID 15231747].